GO term: C-terminal protein lipidation
Species: Saccharomyces cerevisiae S288C
Database: Gene Ontology annotations
Description: The covalent attachment of a lipid group to the carboxy-terminus of a protein.
Identifier: GO:0006501
Parent terms: is a protein lipidation; is a C-terminal protein amino acid modification
Child terms with annotated genes: protein lipidation involved in autophagosome assembly (1)
Aspect: biological process
Evidence codes: IDA direct assay; IMP mutant phenotype

Genes annotated directly (5):
- ATG12 (Atg12p): involved in, IDA PMID:17986448
- ATG16 (Atg16p): involved in, IMP PMID:17192262
- ATG3 (Atg3p): involved in, IMP PMID:11100732; IDA PMID:15277523; IMP PMID:15277523
- ATG4 (cysteine protease ATG4): involved in, IMP PMID:11038174
- ATG7 (Atg7p): involved in, IMP PMID:11038174; IMP PMID:11100732; IMP PMID:12965207; IDA PMID:15277523; 2 more
